# cerebral amyloid angiopathy

Organism: Rattus norvegicus
Source: Rat Genome Database disease ontology annotations
Evidence codes: ISO sequence orthology; ISS sequence or structural similarity

An amyloidosis where amyloid protein progressively deposits in cerebral blood vessel walls with subsequent degenerative vascular changes that usually result in spontaneous cerebral hemorrhage, ischemic lesions and progressive dementia.

Genes annotated directly (10):
- Aoc3 (amine oxidase, copper containing 3): ISO PMID:17393059
- Apoa1 (apolipoprotein A1): ISO PMID:20739292
- Apoe (apolipoprotein E): ISO from CTD PMID:11061249
- App (amyloid beta precursor protein): ISO from CTD PMID:21520056; ISO from CTD PMID:31939705
- Aqp4 (aquaporin 4): ISO PMID:21107133
- Ccr1 (C-C motif chemokine receptor 1): ISO PMID:14595653
- Itm2b (integral membrane protein 2B): ISS from MouseDO
- Mme (membrane metallo-endopeptidase): ISO PMID:17021406 | severity, ISO PMID:21382117
- Olr1 (oxidized low density lipoprotein receptor 1): ISO PMID:16328515
- Psen1 (presenilin 1): ISO from GAD PMID:15118671

Further genes annotated to more specific terms (2):
- Cfhr1 (complement factor H-related 1)
- Cst3 (cystatin C)

Identifier: DOID:9246
Synonyms: amyloid angiopathy; Amyloidosis - cerebral; cerebral amyloid angiopathies; congophilic angiopathies; Congophilic Angiopathy; Dutch hereditary cerebral amyloid angiopathy
Parent terms: is a cerebral arterial disease; is a inherited metabolic disorder; is a amyloidosis
Child terms with annotated genes: CST3-related cerebral amyloid angiopathy (3); APP-related cerebral amyloid angiopathy (2); ITM2B-related cerebral amyloid angiopathy 1 (1); ITM2B-related cerebral amyloid angiopathy 2 (1)
